Eda2r
Mus musculus, miEAA, miRTarBase mature

microRNAs (2):
mmu-miR-743b-3p, mmu-miR-743a-3p
